# CXCR4

Organism: Rattus norvegicus
Source: Institute of Bioinformatics, Enrichment Map gene sets
Note: members projected from human orthologs

Genes (76):
Mapk3, Jak3, Pik3r2, Plcg1, Crk, Cxcr4, Mapk1, Hspa8, Cbl, Rasa1, Bcar1, Creb1, Itgb2, Grk6, Plcg2, Stat3, Icam1, Prkcd, Ptpn11, Crkl, Ptpn6, Arrb2, Fyb1, Ikbkb, Sdc4,
Atf1, Src, Nck1, Vcam1, Rps6ka2, Tff2, Rps6, Bad, Gnai1, Egfr, Pxn, Lck, Stat2, Nfkb1, Ccr5, Limk1, Cblb, Ackr3, Ywhab, Cfl1, Nfkbia, Ptk2b, Cxcl12, Gsk3b, Zap70,
Map2k3, Rac1, Ptprc, Foxo3, Stat4, Pik3r1, Vav1, Vav2, Elk1, Stat5b, Lyn, Map2k2, Inpp5d, Gna13, Usp14, Ptk2, Itk, Chuk, Lcp2, Jak2, Fyn, Dok1, Map2k1, Rela, Stat1,
Rhoa
